Set: butanoate metabolism
Species: Homo sapiens
Database: Harmonizome dataset KEGG Pathways
Link: http://www.genome.jp/kegg/pathway/hsa/hsa00650.html
Set type: pathway
Association: protein-pathway associations from curated pathways
Measurement: association by literature curation

Genes (45):
- HMGCS1 (3-hydroxy-3-methylglutaryl-CoA synthase 1)
- PRDX6 (peroxiredoxin 6)
- PPME1 (protein phosphatase methylesterase 1)
- AADAC (arylacetamide deacetylase)
- RDH13 (retinol dehydrogenase 13)
- GAD1 (glutamate decarboxylase 1)
- OXCT1 (3-oxoacid CoA-transferase 1)
- HMGCL (3-hydroxy-3-methylglutaryl-CoA lyase)
- AACS (acetoacetyl-CoA synthetase)
- ACAT1 (acetyl-CoA acetyltransferase 1)
- BDH1 (3-hydroxybutyrate dehydrogenase 1)
- ACSM1 (acyl-CoA synthetase medium chain family member 1)
- HACL2 (2-hydroxyacyl-CoA lyase 2)
- ECHS1 (enoyl-CoA hydratase, short chain 1)
- ACADS (acyl-CoA dehydrogenase short chain)
- ALDH2 (aldehyde dehydrogenase 2 family member)
- GAD2 (glutamate decarboxylase 2)
- RDH14 (retinol dehydrogenase 14)
- HMGCS2 (3-hydroxy-3-methylglutaryl-CoA synthase 2)
- HADH (hydroxyacyl-CoA dehydrogenase)
- ACAT2 (acetyl-CoA acetyltransferase 2)
- HSD17B10 (hydroxysteroid 17-beta dehydrogenase 10)
- ALDH7A1 (aldehyde dehydrogenase 7 family member A1)
- HSD3B7 (hydroxy-delta-5-steroid dehydrogenase, 3 beta- and steroid delta-isomerase 7)
- ALDH9A1 (aldehyde dehydrogenase 9 family member A1)
- L2HGDH (L-2-hydroxyglutarate dehydrogenase)
- RDH12 (retinol dehydrogenase 12)
- ALDH1A3 (aldehyde dehydrogenase 1 family member A3)
- PLA1A (phospholipase A1 member A)
- ALDH5A1 (aldehyde dehydrogenase 5 family member A1)
- ALDH3A2 (aldehyde dehydrogenase 3 family member A2)
- EHHADH (enoyl-CoA hydratase and 3-hydroxyacyl CoA dehydrogenase)
- ALDH3A1 (aldehyde dehydrogenase 3 family member A1)
- BDH2 (3-hydroxybutyrate dehydrogenase 2)
- ALDH1B1 (aldehyde dehydrogenase 1 family member B1)
- DDHD1 (DDHD domain containing 1)
- OXCT2 (3-oxoacid CoA-transferase 2)
- RDH11 (retinol dehydrogenase 11)
- ABAT (4-aminobutyrate aminotransferase)
- HADHA (hydroxyacyl-CoA dehydrogenase trifunctional multienzyme complex subunit alpha)
- PDHA1 (pyruvate dehydrogenase E1 subunit alpha 1)
- PDHA2 (pyruvate dehydrogenase E1 subunit alpha 2)
- HSD17B4 (hydroxysteroid 17-beta dehydrogenase 4)
- AKR1B10 (aldo-keto reductase family 1 member B10)
- PDHB (pyruvate dehydrogenase E1 subunit beta)
